# protein localization to P-body

Organism: Bos taurus
Source: Gene Ontology annotations
Aspect: biological process
Evidence codes: IEA electronic annotation

Any process in which a protein is transported to, or maintained at, a P-body.

Genes annotated directly (1):
- TRAF3IP2 (TRAF3 interacting protein 2): involved in, IEA

Identifier: GO:0110012
Synonyms: protein localisation to P-body; protein localization to cytoplasmic mRNA processing body; protein localization to P body
Parent terms: is a protein localization to organelle
